Set: PMC5349952-oncotarget-07-86766-s004.xlsx-Sheet1-UP-REGULATED PROBES
Species: Homo sapiens
Database: Enrichr library Rummagene signatures
Study: PMC5349952
Set type: gene sets mined from supplementary tables of open-access papers
Resource: https://rummagene.com/

Labelled up (92):
ALS2 APOBEC3B APOBEC3D APOBEC3F APOBEC3G APOBEC3H ARHGAP5 ATF3 BEX4 BMI1 CABP1 CALCA CCNL1 CD68 CDKL4 CHD2 CLK1 COL16A1 COMMD3-BMI1 COQ8A CPLANE1 CTAG1A CTAG1B CXCL14 CYP3A43
CYP3A5 DNAJB4 EREG ETNK1 FBLL1 FBXO32 FGFR1OP2 FHIP2A FOXD1 FOXN2 GCC2 GEM GLS IDS IFIT2 IRS2 KRABD5 LRRC38 LUC7L3 MAP3K8 MPZL3 MSMB NABP1 NR0B1 ORM1
ORM2 ORMDL1 PANK3 PAQR6 PCK1 PER2 POF1B PPP1R15A PPTC7 PRB1 PRB2 PRB3 PRB4 PRH1 PRH2 RANBP2 RASD1 RIF1 RNMT RTL5 SCG5 SLC30A7 SMG1 SPATA13 SPTLC3
SUN1 SUPV3L1 TENT5A TMED5 TOB1 TRIB1 TSNAX TSPYL2 ZBTB43 ZNF217 ZNF260 ZNF267 ZNF286A ZNF286B ZNF326 ZNF518A ZNF880
